PD139607
Homo sapiens, Probes & Drugs

Targets (4):
- F13A1 (coagulation factor XIII A chain): covalent; biochemical pActivity 6.64
- TGM1 (transglutaminase 1): biochemical pActivity 5.29
- TGM2 (transglutaminase 2): biochemical pActivity 7.16
- TGM3 (transglutaminase 3): covalent
